Organism: Homo sapiens
Source: Enrichr library Virus-Host PPI P-HIPSTer 2020
Set type: human proteins that interact, or are predicted to interact, with a virus or viral protein
Resource: http://phipster.org/

Genes (13):
AP2A1 BAG3 GRB2 RB1 RBL1 RBL2 SRC YWHAB YWHAE YWHAG YWHAH YWHAQ YWHAZ

Gene list: Influenza A virus (A/New York/392/2004(H3N2)) polymerase PA (gene: PA)
